Disease: neurodevelopmental disorder with progressive spasticity and brain abnormalities
Species: Homo sapiens
Database: Rat Genome Database disease ontology annotations
Description: An autosomal recessive intellectual developmental disorder characterized by global developmental delay with moderate to severely impaired intellectual development, poor or absent speech, hypotonia, and delayed walking or inability to walk that has material basis in homozygous or compound heterozygous mutation in the EEFSEC gene on chromosome 3q21.
Identifier: DOID:0070816
Synonyms: NEDPSB
Parent terms: is a autosomal recessive intellectual developmental disorder; is a Nervous System Malformations; is a Muscle Spasticity
Evidence codes: IAGP association of genotype and phenotype

Genes annotated directly (1):
- EEFSEC (eukaryotic elongation factor, selenocysteine-tRNA specific): IAGP from ClinVar; IAGP from OMIM; IAGP from ClinVar PMID:25741868
